# Hdgf (heparin binding growth factor)

Organism: Mus musculus
Source: RegNetwork

Targets (6):
- Kat2a (K(lysine) acetyltransferase 2A)
- Hdgfl2 (HDGF like 2)
- Casp7 (caspase 7)
- Pou5f1 (POU domain, class 5, transcription factor 1)
- Casp3 (caspase 3)
- Kat5 (K(lysine) acetyltransferase 5)
